Organism: Homo sapiens
Source: Enrichr library DSigDB
Set type: genes related to a drug: targets, kinase assay hits, perturbation signatures and literature links
Resource: http://tanlab.ucdenver.edu/DSigDB/DSigDBv1.0/

Genes (33):
TNNI3, CXCL8, PLK1, TLR9, NR3C1, IL5, RIPK2, CXCL10, USP1, CXCL11, NOD2, AHR, APOBEC3F, TNNT2, CRHBP, CCL5, ESR1, PRKN, TNNC1, DRD3, CHRM1, KEAP1, CRHR2, TAAR1, RACGAP1,
CHRM4, PPARG, GMNN, NFE2L2, TSG101, APOBEC3G, PRMT1, CHRM5

Set: 3-Aminofluoranthene CTD 00002071
